Organism: Gallus gallus
Source: Gene Ontology annotations
Aspect: molecular function
Evidence codes: IBA biological aspect of ancestor; IEA electronic annotation; IPI physical interaction

Genes annotated directly (6):
- EN2 (engrailed homeobox 2): enables, IPI with UniProtKB:P32182 PMID:12642491
- ZFPM1 (zinc finger protein, FOG family member 1): enables, IEA; IBA
- ANK1 (ankyrin 1): enables, IBA
- ANKRD2 (ankyrin repeat domain 2): enables, IBA
- ANKRD1 (ankyrin repeat domain 1): enables, IBA; IEA
- ZFPM2 (zinc finger protein, FOG family member 2): enables, IEA; IBA

Genes annotated directly: enables, IEA (109):
- TP53BP1 (tumor protein p53 binding protein 1)
- HDAC2 (histone deacetylase 2)
- MLXIPL (MLX interacting protein like)
- PPARGC1A (PPARG coactivator 1 alpha)
- RB1 (RB transcriptional corepressor 1)
- PPARA (peroxisome proliferator activated receptor alpha)
- NEUROD1 (neuronal differentiation 1)
- TBX20 (T-box 20)
- HAND2 (heart and neural crest derivatives expressed 2)
- TBX3 (T-box transcription factor 3)
- STAT3 (signal transducer and activator of transcription 3)
- CTBP1 (C-terminal binding protein 1)
- RBPJ (recombination signal binding protein for immunoglobulin kappa J region)
- LOC101748577 (uncharacterized LOC101748577)
- HDAC9 (histone deacetylase 9)
- HIF1AN (hypoxia inducible factor 1 alpha subunit inhibitor)
- MEF2D (myocyte enhancer factor 2D)
- EP300 (E1A binding protein p300)
- XPC (XPC complex subunit, DNA damage recognition and repair factor)
- ISL1 (ISL LIM homeobox 1)
- DACT1 (dishevelled binding antagonist of beta catenin 1)
- A0A8V0YHD2
- PRDM13 (PR/SET domain 13)
- TMEM173 (transmembrane protein 173)
- CHD4 (chromodomain helicase DNA binding protein 4)
- CRKL (CRK like proto-oncogene, adaptor protein)
- MTA1 (metastasis associated 1)
- HSPB1 (heat shock protein family B (small) member 1)
- TCF3 (transcription factor 3)
- ETS2 (ETS proto-oncogene 2, transcription factor)
- REST (RE1 silencing transcription factor)
- ATF2 (activating transcription factor 2)
- PRKDC (protein kinase, DNA-activated, catalytic polypeptide)
- ATF4 (activating transcription factor 4)
- HIF1A (hypoxia inducible factor 1 alpha subunit)
- NKX2-5 (NK2 homeobox 5)
- GATA2 (GATA binding protein 2)
- HDAC1 (histone deacetylase 1)
- JUN (Jun proto-oncogene, AP-1 transcription factor subunit)
- DUSP26 (dual specificity phosphatase 26)
- MKKS (MKKS centrosomal shuttling protein)
- E4F1 (E4F transcription factor 1)
- CD34 (CD34 molecule)
- A0A8V0X885
- FOS (Fos proto-oncogene, AP-1 transcription factor subunit)
- GTF2I (general transcription factor IIi)
- NIF3L1 (NGG1 interacting factor 3 like 1)
- SRF (serum response factor)
- AHR1A (aryl hydrocarbon receptor 1 alpha)
- ETS1 (v-ets avian erythroblastosis virus E26 oncogene homolog 1)
- NFE2L2 (nuclear factor, erythroid 2 like 2)
- NHLH2 (nescient helix-loop-helix 2)
- TBXT (T-box transcription factor T)
- AR (androgen receptor)
- TBP (TATA-box binding protein)
- RBX1 (ring-box 1)
- MTA2 (metastasis associated 1 family member 2)
- TRIB1 (tribbles pseudokinase 1)
- WWP2 (WW domain containing E3 ubiquitin protein ligase 2)
- TCF7L2 (transcription factor 7-like 2 (T-cell specific, HMG-box))
- EOMES (eomesodermin)
- UBXN7 (UBX domain protein 7)
- TBX5 (T-box 5)
- BHLHE40 (basic helix-loop-helix family member e40)
- GSC (goosecoid homeobox)
- MYOD1 (myogenic differentiation 1)
- HAND1 (heart and neural crest derivatives expressed 1)
- HCLS1 (hematopoietic cell-specific Lyn substrate 1)
- CREBBP (CREB binding protein)
- BBS4 (Bardet-Biedl syndrome 4)
- RBBP8 (RB binding protein 8, endonuclease)
- NCOR1 (nuclear receptor corepressor 1)
- CEBPA (CCAAT/enhancer binding protein alpha)
- GATA3 (GATA binding protein 3)
- MIXL1 (Mix paired-like homeobox)
- GBX2 (gastrulation brain homeobox 2)
- ARNT (aryl hydrocarbon receptor nuclear translocator)
- PRRX1 (paired related homeobox 1)
- HES1 (hes family bHLH transcription factor 1)
- HIPK2 (homeodomain interacting protein kinase 2)
- MED1 (mediator complex subunit 1)
- DNMT3A (DNA methyltransferase 3 alpha)
- HIRA (histone cell cycle regulator)
- ID2 (inhibitor of DNA binding 2, HLH protein)
- SIN3A (SIN3 transcription regulator family member A)
- GATA4 (GATA binding protein 4)
- PARP1 (poly(ADP-ribose) polymerase 1)
- LHX3 (LIM homeobox 3)
- TP73 (tumor protein p73)
- MEF2A (myocyte enhancer factor 2A)
- KDM1A (lysine demethylase 1A)
- BHLHE41 (basic helix-loop-helix family member e41)
- HNF4A (hepatocyte nuclear factor 4 alpha)
- ZBTB8A (zinc finger and BTB domain containing 8A)
- BBS7 (Bardet-Biedl syndrome 7)
- HEY1 (hes related family bHLH transcription factor with YRPW motif 1)
- SP3 (Sp3 transcription factor)
- FBP1 (fructose-bisphosphatase 1)
- POU4F1 (POU class 4 homeobox 1)
- CTNNB1 (catenin beta 1)
- POU1F1 (POU class 1 homeobox 1)
- STK4 (serine/threonine kinase 4)
- A0A8V0YYC6
- A0A8V0XAB0
- A0A8V0YE07
- GATA6 (GATA binding protein 6)
- MEF2C (myocyte enhancer factor 2C)
- NCOA2 (nuclear receptor coactivator 2)
- RAD23B (RAD23 homolog B, nucleotide excision repair protein)

Further genes annotated to more specific terms (106):
LATS1, TAF4B, CRY2, YWHAH, CRY1, ARID5A, CPNE1, A0A8V0ZU65, ACACA, NFKB1, DDX54, CALR, COMMD7, MED24, ATP5I, SMARCE1, BCAS3, SMARCA4, MED1L, WBP2, CDK5RAP3, PKN3, TAF10, TRIM24, RARA,
GABARAPL1, MMS19, NSD1, TADA3, CNOT1, RXRA, KDM4C, PTGES3, RNF6, NFKBIA, NPM1, MED16, TACC2, TAF7, ZNF366, PPARGC1B, PPID, DDX5, NCOA7, PRKCB, PTPRT, HDAC3, KDM3A, NCOA6, PARK7,
DTX3L, THRAP3, TMF1, DCAF13, FOXP1, NCOA3, NCOA1, PDCD11, SMARCB1, COMMD8, MED12, RNF25, NKX3-1, DLL1, AKAP8, TP53BP2, PROX1, NR4A1, COMMD6, BCL10, NR0B2, SNW1, A0A8V0ZYL9, NFKBIE, GTF2H1,
DNAJA1, STRN, FAF1, BRD8, NOTCH2, LCOR, ARNT2, ARID1A, MDFIC, RNF14, BUD31, TAF4, JUP, HSP90AA1, CTDP1, DCAF1, ANKRD42, TRIP4, HSPA2, MED4, VDR, SLC30A9, MED17, SIRT1, CTBP2,
NRIP1, ACTN4, NR4A3, PARP9, ESR1, TOB2

GO term: RNA polymerase II-specific DNA-binding transcription factor binding
Binding to a sequence-specific DNA binding RNA polymerase II transcription factor, any of the factors that interact selectively and non-covalently with a specific DNA sequence in order to modulate transcription.
Identifier: GO:0061629
Synonyms: RNA polymerase II sequence-specific DNA binding transcription factor binding; RNA polymerase II sequence-specific DNA-binding transcription factor binding
Parent terms: is a DNA-binding transcription factor binding
Child terms with annotated genes: nuclear receptor binding (86); aryl hydrocarbon receptor binding (5); Tat protein binding (7); NF-kappaB binding (23); NFAT protein binding (1); STAT family protein binding (5)
